gibberellin A4 carboxyl methyltransferase activity
Arabidopsis thaliana, Gene Ontology annotations

Catalysis of the reaction: gibberellin A4 + S-adenosyl-L-methionine = gibberellin A4 methyl ester + S-adenosyl-L-homocysteine.

Identifier: GO:0102118
Parent terms: is a methyltransferase activity
Aspect: molecular function
Evidence codes: IEA electronic annotation

Genes annotated directly (1):
- GAMT2 (gibberellic acid methyltransferase 2): enables, IEA
